Transcription factor: ZNF530 (zinc finger protein 530)
Species: Homo sapiens
Database: ChEA3 tissue library, upper GI
Content: genes co-expressed with the factor in samples of this tissue

Co-expressed genes (300):
MC2R, VEPH1, SUMO2P16, OR5BE1P, CXorf65, PIP5K1P1, HNRNPA1P72, RP11-509M23.1, RPS7P13, RP1-206D15.5, ENSAP2, OLFML1, RP4-566D2.1, NCAPGP1, RP11-1074O12.1, RP11-74E24.2, UBTFL8, HMGN1P20, RP11-522B15.1, STARD6, SH3GL1P1, RP11-44N17.2, RP11-697E2.6, ZNF833P, RPL39P36,
PKMP3, UBA52P7, AC156455.2, DUXA, RP11-475E11.9, RP11-567O18.1, LRRN1, RP11-129B9.1, NPPC, RP1-22N22.1, GPR17, SPDYE21, RP11-144C15.2, PXDNL, RP11-713H12.2, DNAJB1, RPL23P2, EPDR1, TMEM221, FAM3C2P, RP11-507M3.1, MAP3K14, RP9, AC016549.1, GUSBP2,
AC011530.4, WASH2P, INSC, MSANTD3-TMEFF1, RP11-40H20.5, RP11-724O16.1, RP11-407P18.1, RPS5P2, RPS17P2, RP11-352E6.2, TTYH1, ZNF155, ZBED8, ENPP3, ARSI, SMARCAL1, RP5-864K19.6, EVA1B, GALNT13, PCYOX1L, TVP23BP1, FRS2, ORC2, RP11-120J4.1, SMIM30,
CTD-2545M3.6, ADAM20P1, HEYL, SLC16A4, SEC63P1, ABC7-42404400C24.1, KANSL2, GPATCH3, PHYHIPL, GMPS, GPATCH1, TSLIG1, CCL11, CISD1, RERG, RPS4XP2, TTLL10, FAUP1, TGS1, AC107081.1, RBMX2, AC006335.11, TRNT1, GTF2IP12, SDK1,
TRPM7, LUZP2, ADPRS, PLK5, KLHDC8A, TMEM106A, NPHP3-ACAD11, STEAP2, AC026271.5, LSM3, SDSL, MGAT4D, FMO1, PCDHB7, SMU1, PIWIL4, SLC52A1, GAS7, RP11-6B6.3, ATP1A4, CYP8B1, SLCO1A2, PRDM6, NDUFAF2, TRABD2B,
RNFT1, MCU, BARX2, ARL4C, RP11-1415C14.3, MEOX2, RP11-209A2.1, MCHR2, YIF1B, CD84, SLC51A, MRPS7, ZWILCH, PACC1, DNAJC30, AC024592.12, SFTA2, RP11-486A14.1, FBXW10, SNX24, FERRY3, CDC42EP2, TXNDC9, PPP3CA, NF1P8,
RP11-1036F1.1, PARN, ZSWIM5P2, ZNF517, ENO1P2, PXK, PABPC1P12, AC010150.1, RP1-232L22__A.1, LPAL2, RAC1P4, NPM1P4, SMG1P2, PATL2, EXOSC1, RP11-364M6.1, VN1R80P, RPL7AP65, CEACAMP10, FLJ42102, RAB7B, AC004938.5, EPHA8, RP11-326C3.16, RP11-467J12.3,
SLC4A1APP2, SIRT5, PPIAP6, TTLL9, ERICH6, PAIP1P1, POLR3K, TOMM5, NME1, PDE6D, KCTD19, GPSM1, CTD-2063L20.1, FXYD1, CMTM5, SIGLEC10, NPM1P13, SDR42E2, TCAM1P, KIF9, RP11-182J1.14, TSSC2, TSTD3P, POP4, RP11-158M2.6,
MTERF1, OR10AA1P, PRR4, RP1-228P16.7, CIMIP2C, CATSPERE, HSP90AA2P, POC1A, DCLRE1C, DNA2, USP26, TSPAN10, ARFGAP1, PCP2, SPDYE7P, DLAT, MTND2P16, EXTL1, AP000354.2, CRYBB2P1, GGN, EGFL8, DCAKD, ADAMTSL5, MRPL49P1,
RP11-208P4.1, UROS, DPF2, SERTAD3, PTPRT, CROT, GAPDHP44, FAM171B, RP11-1070B7.3, ACAP1, RP1-152L7.5, HSF2BP, RP11-1281K21.10, CCP110, ACTC1, C1orf35, ZNF16, HYCC2, PJVK, SERPINB6, HNRNPKP3, OSTC, MTCYBP3, HNF4G, ALG2,
PMP2, SEH1L, HSP90AA5P, GCNT1, RFTN1P1, HSD17B10, ACY1, KRT10, CCDC169, FAM111B, DASS-23B5.1, LL0XNC01-131B10.2, ACTL11P, AP000281.1, SSB, PCDHB18P, WBP11, PDCD6IPP2, MON1A, RP11-578F21.1, CASP3, LETM2, GTPBP6, KLC4, NXNL1,
KLHL14, CRYZL1, ORAI2, RPL23AP65, PLEKHF2, CD83, AC131263.1, SNX29P1, GGCX, VTI1B, SNRPCP3, SLC10A5, GIPC2, DKKL1, HDDC2, COLEC10, TCF7L1, RPL30P11, FBL, ATAD5, DUSP12, FOXI3, HTN3, LGI4, GALM
